Organism: Homo sapiens
Source: Enrichr library Rummagene kinases
Set type: gene sets mined from supplementary tables of open-access papers
Resource: https://rummagene.com/

Genes (16):
PAX1, PAX5, PAX9, PCDH10, PCDH17, PCDHAC1, PDE4DIP, PDGFD, PEX5L, PGLYRP1, PRKCQ, PROX1, PTGER2, REC8, RIMS1, RXFP3

Gene list: PMC3960142-pone.0091905.s003.docx-0-PAK3 PAK3
Study: PMC3960142
